Disease: Testicular adrenal rest tumor
Species: Homo sapiens
Database: DisGeNET, all sources
UMLS: C4476786
Class: Neoplastic Process

Score 0.1 to 0.3 (5):
MC2R, STAR, TXNRD2, NNT, MRAP

Score below 0.1, mostly text-mined (3):
- POMC (proopiomelanocortin)
- CYP11A1 (cytochrome P450 family 11 subfamily A member 1)
- NLRP3 (NLR family pyrin domain containing 3)
